meiosis I
Mus musculus, Gene Ontology annotations

The first meiotic nuclear division in which homologous chromosomes are paired and segregated from each other, producing two haploid daughter nuclei.

Identifier: GO:0007127
Synonyms: meiosis I nuclear division
Parent terms: is a meiosis I cell cycle process; is a meiotic nuclear division
Child terms with annotated genes: reciprocal meiotic recombination (64); male meiosis I (31); female meiosis I (15); homologous chromosome segregation (82)
Aspect: biological process
Evidence codes: IBA biological aspect of ancestor; IDA direct assay; IEA electronic annotation; IMP mutant phenotype

Genes annotated directly (9):
- Birc5 (baculoviral IAP repeat-containing 5): involved in, IDA (occurs in oocyte) PMID:25645018
- Cks2 (CDC28 protein kinase regulatory subunit 2): acts upstream of or within, IMP (occurs in male germ cell) PMID:12714746; IMP (occurs in female germ cell) PMID:12714746
- Espl1 (extra spindle pole bodies 1, separase): acts upstream of or within, IMP PMID:14561405
- Gsk3b (glycogen synthase kinase 3 beta): involved in, IMP (occurs in oocyte) PMID:29228573
- Mei1 (meiotic double-stranded break formation protein 1): involved in, IBA
- Msh5 (mutS homolog 5): acts upstream of or within, IMP PMID:10809667
- Pnma5 (paraneoplastic antigen family 5): involved in, IMP (occurs in oocyte) PMID:29228573
- Psmd13 (proteasome (prosome, macropain) 26S subunit, non-ATPase, 13): acts upstream of or within, IMP PMID:14561405
- Zcwpw1 (zinc finger, CW type with PWWP domain 1): involved in, IMP (occurs in spermatocyte; part of spermatogenesis) PMID:32374261

Genes annotated directly: involved in, IEA (5):
- M1ap (meiosis 1 associated protein)
- Rad51 (RAD51 recombinase)
- Msh4 (mutS homolog 4)
- Atm (ataxia telangiectasia mutated)
- Brca2 (breast cancer 2, early onset)

Further genes annotated to more specific terms (129):
Slc2a8 Ago4 Zscan21 Siah1a Ndc80 Eme2 Syce3 Mov10l1 Slc25a31 Syde1 Fbxo47 Wapl Top2b Spo11 Topbp1 Syce2 Btbd18 Ccne1 Rad21l Brdt Ube2b Ubb Sgo1 Tdrd9 Sirt7
Ing2 Mus81 Rad54l Bend2 Swsap1 Psmc3ip Terb1 Iho1 Sgo2b Meioc Dnmt3l Haspin Rec8 Rnf212b Cenpx Fmn2 Stag3 Ankrd31 Rpl10l Ubr2 Firrm Rad51c Rad51d Cenps Brme1
Tex15 Tex19.1 Hormad1 Rnf212 Rad54b Trim75 Plk1 Mcmdc2 Foxj3 1700028K03Rik Cep63 Sgo2a Ankle1 Kash5 Aurka Morc2b Mre11a Tex11 Slx4 Shoc1 Sycp1 Gcna Trip13 Spata22 Spidr
Fancd2 Chtf18 Ndc1 Fancm Top2a Ccne2 Top6bl Prdm9 Ddx4 Ccnb2 Fbxo5 Syce1 Eme1 Pttg1 Hsf2bp Hormad2 Bag6 Zwint Mei4 Tex12 Mlh3 Hfm1 Brip1 Mnd1 Sun1
Zswim7 Foxj2 Meiob Spdya Meikin Cdc25b Mlh1 Cpeb1 Terf1 Mael Dnmt3c Mybl1 4930447C04Rik Ercc4 Rmi1 Ehmt2 Hspa2 Fignl1 Dmrtc2 Skp1 Cenpe Majin Terb2 Sycp3 Uchl3
Ccnb1ip1 Dmc1 Syce1l Cntd1
